Organism: Xenopus laevis
Source: Gene Ontology annotations
Aspect: molecular function
Evidence codes: IEA electronic annotation; ISS sequence or structural similarity

Genes annotated directly (1):
- wdr4.S (WD repeat domain 4 S homeolog): enables, ISS

Genes annotated directly: enables, IEA (14):
dcp1a.L gm2a.L ltc4s.2.L bcas3.L alox5ap.L mgst2.S chn2.L alox5ap.S gm2a.S dcp1a.S chn2.S apoc2.L dcp1b.S dcp1b.L

Further genes annotated to more specific terms (234):
abr.L, abr.S, acap1.S, acap2.L, acap2.S, acap3.L, acap3.S, adap1.L, adap1.S, adap1l.L, adap2.L, adap2.S, adrm1.L, agap1.L, agap1.S, agap2.L, agap2.S, agfg1.L, agfg1.S, alkal1.L, alkal2.L, alkal2.S, arap3.L, arfgap1.L, arfgap1.S,
arfgap1l.S, arfgap2.L, arfgap2.S, arfgap3.L, arfgap3.S, arhgap1.L, arhgap1.S, arhgap10.L, arhgap10.S, arhgap11a.2.L, arhgap11a.2.S, arhgap11a.L, arhgap12.S, arhgap17.L, arhgap17.S, arhgap18.L, arhgap19.L, arhgap20.L, arhgap20.S, arhgap20b.L, arhgap21.S, arhgap22.L, arhgap23.L, arhgap23.S, arhgap25.L,
arhgap25.S, arhgap26.L, arhgap26.S, arhgap27.L, arhgap27.S, arhgap28.L, arhgap28.S, arhgap29.L, arhgap29.S, arhgap30.L, arhgap30.S, arhgap31.L, arhgap31.S, arhgap32.L, arhgap32.S, arhgap35.L, arhgap35.S, arhgap36.L, arhgap4.L, arhgap40.L, arhgap40.S, arhgap42.L, arhgap42.S, arhgap44.L, arhgap44.S,
arhgap45.L, arhgap5.L, arhgap5.S, arhgap6.L, arhgap8.L, arhgap9.L, arhgap9.S, arhgef1.S, asap2.L, asap2.S, asap3.L, azin1.L, azin2.S, bcr.L, bcr.S, cdc20.L, cdc20.S, cdc20b.L, cdk5r1.L, cdk5r1.S, cdk5r1l.L, cdk5r1l.S, cdk5r2.L, cdk5r2.S, chm.L,
chm.S, chn1.L, depdc1.L, depdc1.S, depdc1b.L, depdc1b.S, dlc1.L, dlc1.S, ect2.L, ect2.S, evi5.L, evi5l.L, fam13a.L, fam13b.L, fam13b.S, fbln1.L, flcn.S, fzr1.L, git1.L, git1.S, git2.L, gmip.L, grm5.S, inpp5b.L, mnat1.L,
myo9a.S, myo9b.S, nbn.L, ncf1.L, ncf2.L, ncf4.L, ncf4.S, nek9.L, nf1.L, nf1.S, noxo1.2.L, ocrl.L, ocrl.S, ophn1.L, pcna.L, pcna.S, phactr4.L, phactr4.S, pik3r1.L, pik3r2.L, pik3r2.S, plaa.L, plaa.S, psme4.L, ptpa.L,
rab3gap1.L, rab3gap1.S, rabep1.L, rabep1.S, rabep2.L, rabgap1.S, rabgap1l.L, rabgap1l.S, racgap1.2.L, racgap1.L, racgap1.S, rad50.L, rad50.S, ralbp1.L, ralbp1.S, ralgapa1.L, ralgapa2.L, ralgapa2.S, ralgapb.L, rangap1.L, rangap1.S, rap1gap2.L, rap1gap2.S, rasa1.L, rasa1.S,
rasa2.L, rasa3.L, rasa3.S, rasa4.L, rasa4.S, rasal1.L, rgs1.L, rgs10.L, rgs10.S, rgs12.S, rgs14.L, rgs14.S, rgs6.L, rp2.L, rp2.S, sgsm2.L, sgsm2.S, sh3bp1.L, sh3pxd2b.L, sipa1.L, sipa1l1.L, sipa1l1.S, sipa1l3.L, smap1.L, smap1.S,
smap2.L, smap2.S, smcr8.L, smcr8.S, srgap1.L, srgap1.S, srgap2.L, srgap2.S, srgap3.L, srgap3.S, stard13.L, stard13.S, stard8.L, stk11.L, stk11.S, strada.L, strada.S, stradb.L, syde2.L, syde2.S, tab1.L, tab1.S, tbc1d10a.L, tbc1d10a.S, tbc1d15.L,
tbc1d15.S, tbc1d17.L, tbc1d17.S, tbc1d20.2.L, tbc1d20.L, tbc1d20.S, tbcd.L, topbp1.L, tsc2.L

GO term: enzyme activator activity
A molecular function regulator that increases a catalytic activity.
Identifier: GO:0008047
Parent terms: is a enzyme regulator activity; is a molecular function activator activity
Child terms with annotated genes: GTPase activator activity (191); superoxide-generating NADPH oxidase activator activity (6); peptidase activator activity (3); kinase activator activity (23); phosphatase activator activity (3); DNA polymerase processivity factor activity (2); ornithine decarboxylase activator activity (2); lipase activator activity (2); ubiquitin-protein transferase activator activity (4)
